GO term: movement of group I intron
Species: Nakaseomyces glabratus CBS 138
Database: Gene Ontology annotations
Description: Lateral transfer of a group I intron to a homologous allele that lacks the intron, mediated by a site-specific endonuclease encoded within the mobile intron; group I introns are self-splicing introns that use guanosine as a cofactor in the splicing reaction.
Identifier: GO:0006316
Parent terms: is a intron homing
Aspect: biological process
Evidence codes: ISO sequence orthology

Genes annotated directly (1):
- Cgai3: acts upstream of or within, ISO PMID:12527359
